Organism: Homo sapiens
Source: Harmonizome dataset GEO Signatures of Differentially Expressed Genes for Diseases
Set type: disease perturbation
Association: gene-disease associations by differential expression of gene following disease perturbation
Measurement: gene expression by microarray

Increased expression (300):
NUDC, RPP38, USP8, CDC34, DNAJC8, GTF3C1, PRPF18, CIAPIN1, FOXK2, LMF2, ST13, DEXI, ATG14, SUPV3L1, GAPVD1, UGP2, CCT4, RPP14, TP53BP1, NMT1, HADHB, SZT2, DOLK, PMPCA, TRAF6,
PKD1, SRP14, TCP1, TRIM32, LMAN2, GNB5, HIRIP3, PCMT1, TBPL1, RBL2, ECHS1, KDR, POLR3F, USP34, HNRNPH1, API5, SCN2A, ZFTRAF1, PI4KB, BRD1, MTHFS, BAG6, MOGS, IL10RB, DUT,
E2F6, PGGT1B, RCE1, ATP5MF, TUBA4A, MATR3, PNN, TRPC4AP, UBA2, SYNPO, DYNLT1, CDC23, ZNF623, PDXDC1, MAP3K4, DDX23, HSF2, ANKLE2, TRIM28, ATP6V0B, PIK3CB, BIRC5, RBFOX2, C1D, DPM2,
TOP3B, TAF5, SYMPK, CPB1, PRPF31, ATG5, FOLR1, DPYSL4, RAB11FIP2, DHX9, RABGAP1, NBEAL2, AGGF1, HSPE1, SMPD1, ATF2, NUP160, DRG2, GALK2, EIF2B4, NAPG, SRRD, ARID4A, REV3L, LYRM1,
SKIL, ARG2, BRD8, CHSY1, PISD, DDX46, POLG2, SLC36A1, SREK1, ERI2, NUP188, PEX3, EIF4G2, PACRG, TSR3, ATP6V0C, SLC25A14, SLC9A8, HDAC2, CEBPZ, PCGF1, PIBF1, IFT27, MAPK14, ABCF2,
ZBTB6, CCNC, DEDD, POP1, ADAM18, SERPINE1, RPA2, PICALM, SIAH1, TBC1D5, HELZ, DYNLL1, CCKAR, TELO2, COL19A1, WDR73, HAAO, CYB5R3, CTSZ, SUZ12, FANCL, NDUFS1, EIF5AL1, MAPK6, ZNF787,
PI3, RBM39, RAD23B, NOVA2, ACP2, OSGIN2, CRK, ZNF253, KPNA6, IFNA10, FLT1, PRNP, KIF20B, PLEKHM1, SNAPC5, CFAP410, OR2F1, ARPP19, DOCK1, ADCY6, MTDH, GTPBP6, CRYBB2, GCKR, IL33R,
GTF2A2, FKBP2, JRK, PER1, ALOX12, MRPL33, MYO16, INPP5E, ALDH3A1, SMYD5, PMPCB, CKS2, ZBTB24, CARS1, FEZ2, MDH1, ALPP, PRDM2, ASMT, HMHB1, DPYS, MOB4, KLHDC10, CAMK2A, CELA2B,
CD47, FOXN2, COX6C, N4BP2L2, CTNNBIP1, DCBLD2, HSPA4, CYLD, ALG8, POFUT1, ACAA2, SLC25A42, TCL1B, DNAJA2, MGP, DNM1L, BOLA2, PAFAH1B1, CRLF3, KTN1, LSM4, MAPKAPK5, PRRC1, MT2A, ANKRD40,
EIF2S1, PAX3, GLE1, SIM2, TRIM29, CDH16, KDM5C, MED22, DDX11, INVS, KCNF1, CTF1, APBB2, GNAT1, ZNF202, RCN2, GRK1, MAPK7, AHSG, HSPA5, HMGN2, ADH5, ZNF354A, KIR3DL3, HSD17B3,
SLC25A11, ADCY7, SCML2, KCNS1, ABRAXAS2, ALDH4A1, RHD, SAFB2, ARPC2, CLCNKA, BNIP1, MLXIP, NDUFA9, USP22, VARS1, NCOR2, CIZ1, DIDO1, LARP4, USP7, DRD4, RUFY3, PSME4, SNTA1, H2AX,
NFATC2IP, MOG, FUT7, LAGE3, KLF10, URM1, PDIA3, PTPRK, SIGLEC7, DEPDC5, ZNF146, HARS1, CYB561D2, SP100, RPA3, HIP1R, RABGGTA, STK10, WBP1L, XPC, KRT12, U2AF2, GP5, MAP2K4, CASP7

Decreased expression (300):
CASC3, TOX4, SLF2, EFNA3, DNAJC13, AP2M1, FAM168B, SEMA7A, AKR1C4, ATR, AAMP, SS18L1, ARRB2, RUBCN, APBA3, ZC3HAV1, BBC3, PRPF6, CALCOCO1, PGAM1, DDB1, TRBC1, CYTH2, HACL2, DOLPP1,
EIF4E2, SNX4, PPP3CC, PPIE, PDE6D, ECE2, DGUOK, DDX19B, PHB1, EIF1, POLR2G, SP2, FAM193A, GTF2E2, DNTTIP2, B4GALT1, VPS8, NUP62, DCTN6, SRGAP3, SF3A2, SYNCRIP, JAK1, GNAT2, NQO1,
TSC22D2, UCKL1, TFE3, SEC24C, U2SURP, UTP20, STIM1, POLR2K, ZNF324, FMO4, PLCG1, BICD1, ACLY, IL10, LOC100507424, HNRNPUL1, CLASP2, LTBP4, PRKAG1, SLCO2A1, OXSR1, CTDSP2, PYROXD1, DVL3, CYP4F12,
GDE1, RDH5, DYNC1H1, PPP1CC, SLC35A1, SLC1A2, AHCTF1, DZIP3, CENPI, CTSB, USP9X, FRAT2, USP5, ZBTB11, B4GALT4, STAT6, DYNC1I2, SERPINF1, DNAJC16, ANKRD12, SLC5A1, FOLH1, PSMD5, UBE2B, AP3S1,
CLTC, TNFRSF10C, KDM4C, TLE5, RET, PHF21A, ABO, CLTCL1, CP, SEC23IP, CHD4, PTPN1, NDRG2, NPHP4, IFT20, RSRC2, C2CD3, DSTN, BRMS1, ZBED1, NFE2L1, ARFGEF1, PPP1R13B, KLF5, DOCK2,
ATXN7L3B, FKBP1A, PCDH1, TBKBP1, ATP2C1, CBR3, RASA1, NEDD8, LAMTOR5, PRKACA, ALDH9A1, PIAS3, SPATA2, SNRPD3, CAMK2G, NDUFV2, MSN, RHOG, RIN1, MRPL3, ABCA4, TXLNA, SEC14L2, PIK3CD, GLP1R,
GPA33, RXRG, CD2AP, OCRL, HACD2, ELF2, LILRA3, APOE, LRP10, H1-10, PWP2, ZNF212, ITGAV, WBP4, OPN1SW, HTR1D, OMG, ZFP36L1, NCAPH2, RALBP1, ACD, ITPR2, KRAS, GDI1, SCP2,
HOXA4, ZNF646, KYNU, TMEM41B, AP1B1, RRP9, ZC3H3, PCDHA13, ADAM15, ALPL, HMGN4, RBMS2, STARD3, SETD3, STARD7, VAMP4, CACNA1H, CILK1, FOXJ2, SULT4A1, SEC23B, IMP4, PIK3R2, MICB, YPEL1,
CTSO, ZPR1P1, DOT1L, ALAS1, STAU1, ERCC3, RNF40, MCL1, ZFP36, NGDN, BTN2A1, PLLP, ZNF467, FAS, DPYSL3, HLA-A, ACBD3, CBR4, XRCC5, BLM, KAT7, NDUFB5, CKMT2, PIK3CA, AKT1,
CSNK2A1, TMEM151B, LIPC, CD59, PRKCSH, PSKH1, CNOT1, TAB1, DKC1, PAXIP1, CNR2, PPP2R5D, SLC33A1, CDC42, UCP3, MAT1A, COPS8, ARC, MXD1, PDK2, IL32, COX7A1, LAMP1, RNF44, IL1R1,
PML, NEFL, ZNF32, CLASP1, GNAI2, TMT1A, GLS, NTF3, HCLS1, SSTR3, MNT, TUBB3, LTB, PTPA, APBA1, PARP1, COX8A, FGR, PNLIPRP1, SULF1, SELENOW, RANBP1, ATP5ME, SNCG, SUMO3,
GMPS, UTP14C, CFHR3, RBM15B, KLK6, PRODH2, PBXIP1, MELTF, CHRNA4, POU2F3, CHRND, KIF1A, TCOF1, HMGXB3, TCTA, ACTN3, RASGRF1, PTOV1-AS1, MTA1, ZNF133, GJA8, RHOD, PMP22, SRSF6, CD2

Set: Osteolysis_Leukocyte - Lymphocyte - B-Lymphocyte - Plasma Cell (MMHCC)_GSE755
Study: GSE755
Link: http://www.ncbi.nlm.nih.gov/geo/query/acc.cgi?acc=GSE755
